Organism: Rattus norvegicus
Source: Gene Ontology annotations
Aspect: cellular component
Evidence codes: IBA biological aspect of ancestor; IEA electronic annotation; ISO sequence orthology

Genes annotated directly (1):
- Cd40: part of, IBA; ISO

Genes annotated directly: part of, IEA; ISO (6):
Birc2, Htra2, Rnf31, Traf2, Traf3, Traf5

Genes annotated directly: part of, ISO (5):
Traf6, Chuk, Diablol1, Ikbkb, Diablo

GO term: CD40 receptor complex
A protein complex that contains at least CD40 (a cell surface receptor of the tumour necrosis factor receptor (TNFR) superfamily), and other signaling molecules.
Identifier: GO:0035631
Parent terms: is a plasma membrane signaling receptor complex
